Organism: Homo sapiens
Source: miEAA, miRPathDB GO Biological process mature

microRNAs (45):
hsa-miR-106a-5p hsa-miR-106b-5p hsa-miR-125a-5p hsa-miR-125b-5p hsa-miR-130b-3p hsa-miR-148a-3p hsa-miR-152-3p hsa-miR-17-5p hsa-miR-182-5p hsa-miR-185-5p hsa-miR-19a-3p hsa-miR-200c-3p hsa-miR-203a-5p hsa-miR-20a-5p hsa-miR-20b-5p hsa-miR-212-3p hsa-miR-223-3p hsa-miR-25-3p hsa-miR-29a-3p hsa-miR-30a-5p hsa-miR-32-5p hsa-miR-328-5p hsa-miR-34a-5p hsa-miR-363-3p hsa-miR-3659
hsa-miR-367-3p hsa-miR-376c-3p hsa-miR-410-3p hsa-miR-429 hsa-miR-4428 hsa-miR-4447 hsa-miR-4472 hsa-miR-5003-5p hsa-miR-519a-3p hsa-miR-519c-3p hsa-miR-572 hsa-miR-574-3p hsa-miR-663a hsa-miR-6740-5p hsa-miR-6755-5p hsa-miR-6805-5p hsa-miR-6885-5p hsa-miR-6887-5p hsa-miR-92a-3p hsa-miR-935

microRNA set: signal transduction involved in mitotic G1 DNA damage checkpoint
